# SUCLA2

Organism: Homo sapiens
Source: miEAA, miRTarBase mature

microRNAs (5):
hsa-miR-93-3p hsa-miR-30a-5p hsa-miR-122-5p hsa-miR-1-3p hsa-miR-16-5p
